# D-392MG

Organism: Homo sapiens
Source: Harmonizome dataset GDSC Cell Line Gene Expression Profiles
Set type: cell line
Association: gene-cell line associations by differential expression of gene across cell lines
Measurement: gene expression by microarray

High expression (123):
ASPN OGN OMD HSPB6 DCN CALCB C1QTNF3 COL8A2 CDH11 LRRC15 PTH1R COL3A1 COL1A2 RARG NKX3-2 COPS8 POSTN SERPINH1 MASP1 PRELP COL16A1 LUM SEC13 RCN3 KCTD12
AK1 DPT COL1A1 EPYC ALPL NUDT1 SEPTIN11 COL6A3 GLT8D2 SULF1 PCOLCE ECM2 FKBP14 CACNA1G DYNLL1 SYTL2 SLC25A32 MXRA8 OLFML3 P3H1 ALKBH4 BPNT2 FGFR2 COXFA4 PDZRN3
ADRA2A PDZRN4 BGN IFNB1 RRS1 COLEC12 SEC31A PRRX1 SDC2 COPZ2 CALD1 SELENOW CTSK BAG2 ANGPT1 OLFML2B HAPLN1 SFRP4 A2M COL11A1 ACTA2 PRRX2 UBE2V2 ISLR P4HA2
CAPN6 PTN PDGFRL IL7 CACYBP WFDC1 PSORS1C2 PDLIM2 ANOS1 EYA1 KAZALD1 AQP1 SUMO3 TMEM109 TMEM168 BMP3 KDELR3 ANGPTL2 RGCC COL14A1 ENPP2 PODNL1 SATB2 MMP2 CKAP4
DOK5 EPHA3 SNAI2 CYP11B1 COL5A2 DGCR5 CPQ DLX5 IRS1 FZD1 HTR1F RSU1 ADGRA2 ITGA8 RAC1 FMOD HS6ST1 SERPINI1 LRRC59 DSTN MMP11 FGFR1 GLI3

Low expression (161):
CEP131, EED, RSF1, RWDD2A, KMT2A, NR2E3, SUPV3L1, PTPN6, APOC4, TNFRSF14, WBP2, CALCOCO1, PICK1, KIAA0319L, ARMC7, MMP9, AGFG2, RNPEPL1, CCDC28A, ATPAF2, GFOD2, PAK1, BSDC1, ALDH9A1, BAG4,
BAZ2A, SMS, BEST1, PIGA, AKAP1, SENP6, ALG13, HELZ, IRAK1BP1, NUDT2, ACBD4, FBXL8, ARL17A, POU2F1, CWF19L1, PPOX, CNNM3, DNM2, REN, FAM53C, PIM2, FURIN, TFB1M, TSC22D4, NUMB,
ABRAXAS2, PLCXD1, SLC12A6, RNASE6, GGA3, ZBTB48, LYRM2, MB, SYNGR2, MOAP1, ALAS1, CCDC69, CACNB2, TMOD1, SOCS7, CD226, MRPS16, NPY2R, MAP4K2, NAA80, PDCD2, APOM, TMEM94, GRB2, GPR157,
GSTM5, ACTL6B, MTAP, NCR2, DNAH17, ABO, ISYNA1, SURF1, ZFC3H1, AGPAT3, RNF38, YTHDC1, PILRA, SNCG, DKFZP586I1420, SERPINB5, SH3GLB2, SULT1A2, ESRRA, PTPN22, AFDN, NINJ1, RIN3, BIRC7, HDHD3,
IGBP1, ZNF292, LGALS9, KRT13, HEXIM1, CPEB3, GAPVD1, LIMK1, IPO8, SIM1, GRK6, HRH2, BCKDK, ATF7IP2, SOS2, NUP214, EML2, SIRT7, RNGTT, RANBP17, GSK3B, PSPC1, NADSYN1, KRT15, COQ8A,
VAMP2, HMGA1, FGL1, EPS8L1, PPP2R1B, TRAK1, B3GALT2, COIL, TFAM, GAL3ST1, ANKRD49, RNF32, DTX2, TIAL1, NPAT, FYB1, HAGH, OR7E37P, INE1, RPAP1, MARCHF2, UBE2O, BPTF, SMPD2, GCH1,
PAK2, ATXN2, CYTH1, DENND4C, KHK, ING4, CTDP1, CSNK1D, KCTD2, BLTP2, FOXK2
